Organism: Candidozyma auris
Source: Gene Ontology annotations
Aspect: cellular component
Evidence codes: IEA electronic annotation

Genes annotated directly: part of, IEA (4):
CJI97_002563, CJI97_004765, CJI97_004848, CJI97_004963

GO term: COPI vesicle coat
One of two multimeric complexes that forms a membrane vesicle coat. The mammalian COPI subunits are called alpha-, beta-, beta'-, gamma-, delta-, epsilon- and zeta-COP. Vesicles with COPI coats are found associated with Golgi membranes at steady state.
Identifier: GO:0030126
Synonyms: coatomer
Parent terms: is a vesicle coat; part of Golgi apparatus; part of COPI-coated vesicle membrane
